Organism: Homo sapiens
Source: miEAA, miRPathDB GO Molecular function mature

microRNAs (3):
hsa-miR-1199-3p, hsa-miR-4706, hsa-miR-4749-5p

microRNA set: antiporter activity
